Toll-like receptor binding
Xenopus laevis, Gene Ontology annotations

Binding to a Toll-like protein, a pattern recognition receptor that binds pattern motifs from a variety of microbial sources to initiate an innate immune response.

Identifier: GO:0035325
Synonyms: TLR binding
Parent terms: is a signaling receptor binding
Aspect: molecular function
Evidence codes: IEA electronic annotation

Genes annotated directly (1):
- unc93b1.L (unc-93 homolog B1, TLR signaling regulator L homeolog): enables, IEA
